# pleural component

Organism: Mus musculus
Source: Alliance of Genome Resources curated wild-type expression
Aspect: anatomical structure

Genes expressed here (14):
- Npnt (nephronectin): (TS23, RNA in situ) PMID:21267068
- Frem2 (Fras1 related extracellular matrix protein 2): (TS23, RNA in situ) PMID:21267068
- Sema3d (sema domain, immunoglobulin domain (Ig), short basic domain, secreted, (semaphorin) 3D): (TS23, RNA in situ) PMID:21267068
- Wt1 (WT1 transcription factor): (TS20, immunohistochemistry) PMID:21167960; (TS22, immunohistochemistry) PMID:21167960
- Limk1 (LIM domain kinase 1): (TS21, immunohistochemistry) PMID:21167960; (TS20, immunohistochemistry) PMID:21167960; 1 more
- Tgfb3 (transforming growth factor, beta 3): (TS23, RNA in situ) PMID:1723948
- Dpp4 (dipeptidylpeptidase 4): (TS23, RNA in situ) PMID:21267068
- Podxl (podocalyxin-like): (TS23, RNA in situ) PMID:21267068
- Ephb6 (Eph receptor B6): (TS23, RNA in situ) PMID:21267068
- Lrrn4 (leucine rich repeat neuronal 4): (TS23, RNA in situ) PMID:21267068
- Krt19 (keratin 19): (TS23, RNA in situ) PMID:21267068
- Itga8 (integrin alpha 8): (TS23, RNA in situ) PMID:21267068
- Megf6 (multiple EGF-like-domains 6): (TS23, RNA in situ) PMID:21267068
- Slc26a7 (solute carrier family 26, member 7): (TS23, RNA in situ) PMID:21267068

Further genes annotated to more specific terms (50):
Sned1, Dcn, Upk1b, Cd2ap, Col6a6, Serpinb2, Msln, Ceacam1, Igfbp5, Frem3, Calb2, Bmpr1b, Sulf1, Fbln2, Plagl1, Fmod, Fap, Nherf1, Colec12, Mgp, Nnat, Frem1, Gal, Adamtsl5, Pkdcc,
Aldh1a2, Cxadr, Nid1, Timp2, Gata6, 6720475J19Rik, Tgm2, Lrp1, Lrpap1, Tgfbi, Thbd, Rdh10, Ltbp1, Plscr2, Gata4, Fgf9, Upk3b, Abr, Fmo2, Vsnl1, Agrn, Thbs2, Muc16, Hgf, Fras1

Identifier: EMAPA:16773
Parent terms: part of intraembryonic coelom
Child terms with annotated genes: pleura (56)
